Organism: Homo sapiens
Source: Harmonizome dataset MSigDB Cancer Gene Co-expression Modules
Set type: co-expressed gene
Association: gene-gene associations by co-expression of genes across collections of microarray samples
Measurement: gene expression by microarray or RNA-seq

Genes (31):
RPLP2 RPL23A RPL13A FAU RPS21 EEF1G RPL34 RPS19 RPL18 RPS16 RPL13 RPL19 EEF1D RPL12 RPL28 RPL35A RPS15 RPS27 ARHGEF18 RPL3 RPL38 RPS9 RPL35 RPL30 RPL18A
RPS29 RPS10 RPS14 RPLP1 EEF1B2 NOP53

Gene list: GLTSCR2
glioma tumor suppressor candidate region gene 2.  (NCBI Entrez Gene Database, 29997)
Link: http://www.broadinstitute.org/gsea/msigdb/cards/GNF2_GLTSCR2
